Gene list: Human papillomavirus type 147 transforming protein (gene: E6)
Species: Homo sapiens
Database: Enrichr library Virus-Host PPI P-HIPSTer 2020
Set type: human proteins that interact, or are predicted to interact, with a virus or viral protein
Resource: http://phipster.org/

Genes (12):
ATM BAG3 BRCA1 ELAVL1 FN1 GRB2 GRK2 SRC STAT1 STAT3 TRIM28 VARS1
